Gene list: GPI anchor binding
Species: Homo sapiens
Database: Harmonizome dataset GO Molecular Function Annotations 2025
Description: Interacting selectively and non-covalently with any glycosylphosphatidylinositol anchor. GPI anchors serve to attach membrane proteins to the lipid bilayer of cell membranes. (Gene Ontology, GO_0034235)
Link: http://amigo.geneontology.org/amigo/term/GO:0034235
Set type: molecular function
Association: gene-molecular function associations from curated gene annotations
Measurement: association by literature curation

Genes (8):
- CEACAM5 (CEA cell adhesion molecule 5)
- DPEP1 (dipeptidase 1)
- GPAA1 (glycosylphosphatidylinositol anchor attachment 1)
- LOC124905743 (low affinity immunoglobulin gamma Fc region receptor III-B)
- MPPE1 (metallophosphoesterase 1)
- PIGK (phosphatidylinositol glycan anchor biosynthesis class K)
- PIGU (phosphatidylinositol glycan anchor biosynthesis class U)
- THY1 (Thy-1 cell surface antigen)
